Organism: Homo sapiens
Source: DisGeNET, all sources
Class: Finding

Score 0.1 to 0.3 (14):
- GNAI3 (G protein subunit alpha i3)
- IRF6 (interferon regulatory factor 6)
- LAMA2 (laminin subunit alpha 2)
- LAMB2 (laminin subunit beta 2)
- MSX1 (msh homeobox 1)
- NECTIN1 (nectin cell adhesion molecule 1)
- COLQ (collagen like tail subunit of asymmetric acetylcholinesterase)
- TP63 (tumor protein p63)
- TUBB3 (tubulin beta 3 class III)
- FARS2 (phenylalanyl-tRNA synthetase 2, mitochondrial)
- ADNP (activity dependent neuroprotector homeobox)
- PTPN22 (protein tyrosine phosphatase non-receptor type 22)
- ALS2 (alsin Rho guanine nucleotide exchange factor ALS2)
- ADSS1 (adenylosuccinate synthase 1)

Disease: Difficulty chewing
UMLS: C0239043
